# BAPNA

Organism: Homo sapiens
Source: DSigDB
Evidence: text mining of abstracts

Genes named with it (2):
- PRSS3 (serine protease 3): PMID 19172234, 20595064, 25005977, 20438707, 24112762, 21867440
- F9 (coagulation factor IX): PMID 20042295, 20355330, 20595064, 21867440, 21827688
